Organism: Xenopus tropicalis
Source: Alliance of Genome Resources disease annotations
Evidence codes: IEA electronic annotation

Associated genes (18):
- ca1 (carbonic anhydrase I): implicated via orthology, IEA based on CA1 (Hsa)
- cat (catalase, gene 1): marker via orthology, IEA based on CAT (Hsa)
- cat.2 (catalase, gene 2): marker via orthology, IEA based on CAT (Hsa)
- cat.3 (catalase, gene 3): marker via orthology, IEA based on CAT (Hsa)
- ctla4 (cytotoxic T-lymphocyte associated protein 4): marker via orthology, IEA based on CTLA4 (Hsa) | implicated via orthology, IEA based on CTLA4 (Hsa)
- ifng (interferon gamma): marker via orthology, IEA based on IFNG (Hsa)
- igf1 (insulin like growth factor 1): marker via orthology, IEA based on IGF1 (Hsa)
- il10 (interleukin 10): marker via orthology, IEA based on IL10 (Hsa)
- il18 (interleukin 18 gene 1): marker via orthology, IEA based on IL18 (Hsa)
- kif1a (kinesin family member 1A): marker via orthology, IEA based on KIF1A (Hsa)
- LOC100494743 (intercellular adhesion molecule 5): implicated via orthology, IEA based on ICAM1 (Hsa)
- LOC100494903 (intercellular adhesion molecule 5): implicated via orthology, IEA based on ICAM1 (Hsa)
- LOC100496716 (interleukin-18): marker via orthology, IEA based on IL18 (Hsa)
- pparg (peroxisome proliferator activated receptor gamma): marker via orthology, IEA based on PPARG (Hsa)
- ptpn22 (protein tyrosine phosphatase non-receptor type 22): implicated via orthology, IEA based on PTPN22 (Hsa)
- serpine1 (serpin peptidase inhibitor, clade E (nexin, plasminogen activator inhibitor type 1), member 1): marker via orthology, IEA based on SERPINE1 (Hsa)
- tnf (tumor necrosis factor): implicated via orthology, IEA based on TNF (Hsa)
- tshr (thyroid stimulating hormone receptor): implicated via orthology, IEA based on TSHR (Hsa)

Disease: Graves ophthalmopathy
An autoimmune disease of eyes, ear, nose and throat that is characterized by upper eyelid retraction, lid lag, swelling, redness, conjunctivitis, and bulging eyes.
Identifier: DOID:0081120
Synonyms: Congestive Ophthalmopathy; Dysthyroid Ophthalmopathy; Edematous Ophthalmopathy; Infiltrative Ophthalmopathy; Myopathic Ophthalmopathy; Thyroid Associated Ophthalmopathy
Parent terms: is a autoimmune disease of eyes, ear, nose and throat; is a Graves' disease; is a Hereditary Eye Diseases
